# Perinatal Lethality MP:0002081

Organism: Mus musculus
Source: Enrichr library MGI Mammalian Phenotype Level 4 2024
Set type: genes associated with a phenotype
Resource: http://www.informatics.jax.org/

Genes (45):
- Kit (Kit proto-oncogene receptor tyrosine kinase)
- Rax (retina and anterior neural fold homeobox)
- Gja1 (gap junction protein, alpha 1)
- Casp9 (caspase 9)
- Mef2c (myocyte enhancer factor 2C)
- Rps21 (ribosomal protein S21)
- Mks1 (MKS transition zone complex subunit 1)
- Dlx5 (distal-less homeobox 5)
- Dnah11 (dynein, axonemal, heavy chain 11)
- Gli3 (GLI-Kruppel family member GLI3)
- Gba1 (glucosylceramidase beta 1)
- Cebpa (CCAAT/enhancer binding protein alpha)
- Hoxa3 (homeobox A3)
- Ift172 (intraflagellar transport 172)
- Ror2 (receptor tyrosine kinase-like orphan receptor 2)
- Pdgfrb (platelet derived growth factor receptor, beta polypeptide)
- Sirt1 (sirtuin 1)
- Tbx18 (T-box18)
- Ptger4 (prostaglandin E receptor 4 (subtype EP4))
- Adam17 (a disintegrin and metallopeptidase domain 17)
- Tmem67 (transmembrane protein 67)
- Map3k12 (mitogen-activated protein kinase kinase kinase 12)
- Arhgap35 (Rho GTPase activating protein 35)
- Atp6ap1 (ATPase, H+ transporting, lysosomal accessory protein 1)
- Elovl4 (ELOVL fatty acid elongase 4)
- Satb2 (special AT-rich sequence binding protein 2)
- Mesp2 (mesoderm posterior 2)
- Bpnt2 (3'(2'), 5'-bisphosphate nucleotidase 2)
- Foxm1 (forkhead box M1)
- Shh (sonic hedgehog signaling molecule)
- Grin2b (glutamate receptor, ionotropic, NMDA2B (epsilon 2))
- Rps7 (ribosomal protein S7)
- Sil1 (SIL1 nucleotide exchange factor)
- Tfap2a (transcription factor AP-2, alpha)
- Kdm6b (KDM1 lysine (K)-specific demethylase 6B)
- Lbr (lamin B receptor)
- Gli2 (GLI-Kruppel family member GLI2)
- Igf1 (insulin-like growth factor 1)
- Oca2 (oculocutaneous albinism II)
- Sox9 (SRY (sex determining region Y)-box 9)
- Islr2 (immunoglobulin superfamily containing leucine-rich repeat 2)
- Notum (notum palmitoleoyl-protein carboxylesterase)
- Gata3 (GATA binding protein 3)
- Nog (noggin)
- Dll1 (delta like canonical Notch ligand 1)
